Organism: Gallus gallus
Source: Gene Ontology annotations
Aspect: biological process
Evidence codes: IBA biological aspect of ancestor; IEA electronic annotation

Genes annotated directly (1):
- UPB1 (beta-ureidopropionase 1): involved in, IBA; IEA

GO term: beta-alanine biosynthetic process
The chemical reactions and pathways resulting in the formation of beta-alanine (3-aminopropanoic acid), an achiral amino acid and an isomer of alanine. It occurs free (e.g. in brain) and in combination (e.g. in pantothenate) but it is not a constituent of proteins.
Identifier: GO:0019483
Synonyms: beta-alanine anabolism; beta-alanine biosynthesis; beta-alanine formation; beta-alanine synthesis
Parent terms: is a amino acid biosynthetic process; is a non-proteinogenic amino acid biosynthetic process
